positive regulation of non-motile cilium assembly
Canis lupus familiaris, Gene Ontology annotations

Any process that activates or increases the frequency, rate or extent of non-motile cilium assembly.

Identifier: GO:1902857
Parent terms: is a positive regulation of cilium assembly; is a regulation of non-motile cilium assembly
Regulates: positively regulates non-motile cilium assembly
Aspect: biological process
Evidence codes: IEA electronic annotation

Genes annotated directly: involved in, IEA (4):
CEP135, HAP1, SEPTIN7, WRAP73
